Organism: Mus musculus
Source: PathWhiz, Enrichment Map gene sets
Note: members projected from human orthologs

Genes (8):
Gnaq, Gnb1, Gng2, Hrh1, Itpr1, Nfkb1, Plcb1, Prkcb

Pathway: Quifenadine H1-Antihistamine Action
Identifier: PW061693
